Gene list: Pseudoaldosteronism
Species: Homo sapiens
Database: Enrichr library Rare Diseases GeneRIF Gene Lists
Set type: genes associated with a disease
Resource: https://www.ncbi.nlm.nih.gov/gene/about-generif

Genes (14):
CACNA1A CCK CD36 FLNA IL10 IL1B IL6 NEDD4L SCNN1A SCNN1B SCNN1G SCT TNF USP8
